# HP_SCLEROSING_CHOLANGITIS

Organism: Homo sapiens
Source: MSigDB 2026.2.Hs, Human Phenotype Ontology

Sclerosing cholangitis. Cholangitis associated with evident ductal fibrosis that develops as a consequence of long-standing bile duct inflammatory, obstruction, or ischemic injury; it can be obliterative or nonobliterative. []

Members (14):
ABCB4, CD40LG, CIITA, CLDN1, DCDC2, DOCK8, ITGAV, KIF12, MAP2K1, NRAS, REL, RFX5, RFXANK, RFXAP

Exact source: HP:0030991
